Organism: Rattus norvegicus
Source: Gene Ontology annotations
Aspect: cellular component
Evidence codes: IBA biological aspect of ancestor; ISO sequence orthology

Genes annotated directly (2):
- Timeless (timeless circadian regulator): part of, IBA; ISO
- Tipin (timeless interacting protein): part of, IBA; ISO

GO term: replication fork protection complex
A heterotrimeric replication-pausing complex conserved in eukaryotes and associated with the replication fork; the complex stabilizes stalled replication forks and is thought to be involved in coordinating leading- and lagging-strand synthesis and in replication checkpoint signaling. Required for maximal fork speed both in vivo and in vitro.
Identifier: GO:0031298
Synonyms: fork pausing complex; FPC
Parent terms: is a nuclear protein-containing complex; part of nuclear replication fork
